NAD+-protein-glutamate ADP-ribosyltransferase activity
Mus musculus, Gene Ontology annotations

Catalysis of the reaction: L-glutamyl-[protein] + NAD+ = 5-O-(ADP-D-ribosyl)-L-glutamyl-[protein] + nicotinamide.

Identifier: GO:0140807
Parent terms: is a NAD+-protein mono-ADP-ribosyltransferase activity
Child terms with annotated genes: NAD+-histone H2BE35 glutamate ADP-ribosyltransferase activity (1)
Aspect: molecular function
Evidence codes: EXP inferred from experiment; IBA biological aspect of ancestor; IDA direct assay; IEA electronic annotation; IMP mutant phenotype; ISO sequence orthology; ISS sequence or structural similarity

Genes annotated directly (7):
- Parp1 (poly (ADP-ribose) polymerase family, member 1): enables, IDA PMID:32822587; IMP (has input Cgas; part of negative regulation of innate immune response) PMID:35460603; IBA; IEA; 1 more
- Parp14 (poly (ADP-ribose) polymerase family, member 14): enables, EXP PMID:27796300; IEA; ISO
- Parp2 (poly (ADP-ribose) polymerase family, member 2): enables, ISS; IBA; IEA; ISO
- Parp3 (poly (ADP-ribose) polymerase family, member 3): enables, ISS; IBA; IEA; ISO
- Parp4 (poly (ADP-ribose) polymerase family, member 4): enables, ISS; IEA
- Tnks (tankyrase, TRF1-interacting ankyrin-related ADP-ribose polymerase): enables, IEA
- Tnks2 (tankyrase, TRF1-interacting ankyrin-related ADP-ribose polymerase 2): enables, IEA

Genes annotated directly: enables, ISS; IEA; ISO (4):
- Parp10 (poly (ADP-ribose) polymerase family, member 10)
- Parp11 (poly (ADP-ribose) polymerase family, member 11)
- Parp16 (poly (ADP-ribose) polymerase family, member 16)
- Tiparp (TCDD-inducible poly(ADP-ribose) polymerase)
